Disease: Wolf-Hirschhorn syndrome
Species: Homo sapiens
Database: Orphanet rare diseases and associated genes
Description: A developmental disorder characterized by typical craniofacial features, prenatal and postnatal growth impairment, intellectual disability, severe delayed psychomotor development, seizures, and hypotonia.
Identifier: ORPHA:280
Parent terms: is a Syndromic diaphragmatic or abdominal wall malformation; is a Partial deletion of the short arm of chromosome 4 syndrome; is a Multiple congenital anomalies/dysmorphic syndrome-intellectual disability; is a Rare syndromic genetic deafness; is a Chromosomal anomaly with epilepsy as a major feature; is a Genetic multiple congenital anomalies/dysmorphic syndrome-intellectual disability; is a Chromosomal anomaly with cataract; is a Syndromic diaphragmatic or thoracic malformation

Associated genes (6):
- CPLX1 (complexin 1): role in the phenotype, PMID:26239400
- CTBP1 (C-terminal binding protein 1): role in the phenotype, PMID:26239400
- LETM1 (leucine zipper and EF-hand containing transmembrane protein 1): role in the phenotype
- NELFA (negative elongation factor complex member A): candidate gene tested, (not yet assessed)
- NSD2 (nuclear receptor binding SET domain protein 2): role in the phenotype
- PIGG (phosphatidylinositol glycan anchor biosynthesis class G (EMM blood group)): role in the phenotype, PMID:26239400
